microRNA: hsa-miR-144-3p
Species: Homo sapiens
Database: ENCORI (starBase), predicted sites supported by Argonaute CLIP-seq

Targets (2286):
AASDHPPT, ABCA1, ABCC5, ABHD13, ABHD17B, ABHD17C, ABI1, ABI2, ABL2, ABTB2, AC004593.2, AC006064.6, AC006978.2, AC008575.1, AC027644.4, AC069544.1, AC093884.1, AC098850.3, AC099850.2, AC132217.2, ACADM, ACADSB, ACBD3, ACBD5, ACLY,
ACSL3, ACSL4, ACTG1, ACTR3, ACVR2B, ACYP2, ADAM10, ADAM17, ADAM19, ADAM9, ADAMTS5, ADAR, ADCY6, ADGRG6, ADGRL2, ADNP, ADO, ADORA2B, ADRB1, ADSS2, AEBP2, AFAP1, AFF1, AFF4, AGFG1,
AGL, AGO4, AGRN, AHCY, AHDC1, AK3, AKAP1, AKAP11, AKAP13, AKIRIN1, AKT3, AL096711.2, AL135905.2, AL139300.1, AL353671.1, AL358113.1, AL445524.2, AL445685.3, ALCAM, ALDH1A3, ALDH1L2, ALDH3A2, ALG1, ALPK3, ALS2,
AMMECR1, AMMECR1L, AMOTL1, AMOTL2, ANGPTL2, ANK3, ANKFY1, ANKIB1, ANKMY2, ANKRA2, ANKRD11, ANKRD12, ANKRD13A, ANKRD17, ANKRD28, ANKRD50, ANKRD52, ANKS1A, ANKS1B, ANP32E, ANTXR2, ANXA2, AP1G1, AP1S2, AP1S3,
AP2B1, AP3D1, AP3M1, AP3M2, AP3S1, AP3S2, AP5B1, APAF1, APLP2, APOLD1, APOOL, APP, APPBP2, AQR, ARAP2, ARCN1, ARF3, ARF6, ARFGEF1, ARGLU1, ARHGAP1, ARHGAP17, ARHGAP18, ARHGAP29, ARHGAP32,
ARHGAP5, ARHGEF10, ARHGEF3, ARHGEF40, ARID1A, ARID2, ARID4B, ARID5B, ARK2N, ARL1, ARL13B, ARL2BP, ARL4C, ARL5B, ARLN, ARMC6, ARMC8, ARNT2, ARPC4, ARPC5, ARPP21, ARRDC3, ARRDC4, ARSK, ASAP1,
ASAP2, ASB1, ASCC3, ASH1L, ATAD1, ATAD2B, ATF2, ATF3, ATF7IP, ATM, ATOSA, ATP11A, ATP11B, ATP1B1, ATP1B2, ATP2B1, ATP2B2, ATP2C1, ATP5F1B, ATP5MC2, ATP5MC3, ATP5PF, ATP6V1A, ATP6V1C1, ATP6V1E1,
ATP6V1H, ATP8B1, ATPAF1, ATRNL1, ATRX, ATXN1, ATXN10, ATXN1L, ATXN7, AUH, AVPI1, AXIN2, AXL, B3GALNT1, B3GALNT2, B4GALT1, B4GALT4, BACH1, BAG1, BAG5, BARD1, BAZ1A, BAZ2A, BAZ2B, BBC3,
BBX, BCAP29, BCAT1, BCL2L11, BCL2L2-PABPN1, BCL9, BCL9L, BCLAF3, BDKRB2, BECN1, BEND4, BEND7, BET1L, BEX3, BHLHE40, BICC1, BICD2, BICRA, BLCAP, BLOC1S5-TXNDC5, BLOC1S6, BMAL2, BMP2, BMP2K, BMPR1A,
BMPR1B, BMPR2, BNIP2, BNIP3, BNIP3L, BPNT2, BPTF, BRCC3, BRD10, BRPF1, BRPF3, BRWD1, BRWD3, BTAF1, BTBD2, BTBD3, BTG2, BUB3, BZW1, C11orf58, C12orf76, C19orf25, C1orf198, C1orf21, C1orf52,
C21orf91, C2CD2, C5orf15, C5orf24, C6orf120, C6orf62, C8orf76, C9orf72, CA13, CA8, CAAP1, CACNA1D, CACNA2D1, CACUL1, CADM1, CADM2, CADPS, CALCRL, CALD1, CALM1, CALM2, CAMK2G, CAMK4, CAMSAP1, CAMSAP2,
CAMTA1, CAMTA2, CAND1, CANX, CAPN2, CAPRIN1, CAPZA1, CARD8, CARM1, CARNMT1, CASC3, CASK, CASP3, CAST, CASTOR2, CAV2, CBFA2T2, CBL, CBLB, CBLL1, CBLN4, CBX1, CBX2, CBX4, CBX5,
CCDC117, CCDC126, CCDC14, CCDC144A, CCDC186, CCDC68, CCDC85A, CCDC88A, CCDC93, CCNB1, CCND3, CCNE1, CCNE2, CCNG1, CCNJ, CCNK, CCNT2, CCNY, CCSER2, CCT2, CCT8, CD109, CD164, CD2AP, CD44,
CD46, CD47, CD55, CD93, CDC123, CDC14A, CDC42BPB, CDC42EP3, CDC42SE2, CDH1, CDH11, CDH5, CDK14, CDK17, CDK18, CDK19, CDK6, CDK8, CDKL2, CDKN1A, CDR2, CDS1, CDV3, CEBPA, CEBPG,
CELF2, CEP135, CEP350, CEP55, CEP68, CEP97, CEPT1, CERK, CERS2, CERS6, CETN3, CFAP263, CFL2, CGGBP1, CHAC1, CHAC2, CHAMP1, CHD6, CHD7, CHGB, CHL1, CHMP2B, CHMP3, CHN2, CHORDC1,
CHP1, CHRAC1, CHST12, CHSY1, CHTF8, CHTOP, CIAO2A, CIC, CITED2, CKAP4, CKS2, CLASP2, CLDN11, CLDND1, CLIC4, CLIP1, CLIP4, CLN6, CLSTN1, CMBL, CMIP, CMTM3, CMTM4, CMTM6, CNEP1R1,
CNKSR2, CNN3, CNOT1, CNOT11, CNOT6L, CNOT8, CNR1, CNST, CNTLN, COG3, COIL, COL12A1, COL4A1, COL5A2, COL8A1, COPS2, COTL1, COX10, COX7C, CPE, CPEB2, CPEB3, CPEB4, CPNE8, CPS1,
CPSF2, CPSF6, CPT1A, CRBN, CREB1, CREBRF, CREBZF, CRLF3, CSDE1, CSGALNACT2, CSNK1A1, CSNK1G3, CSRNP2, CSRP2, CTCF, CTDSP2, CTDSPL, CTDSPL2, CTH, CTSB, CTTNBP2, CTTNBP2NL, CUL3, CUL4B, CUX1,
CXCL16, CXCL3, CXCL6, CXCL8, CXXC5, CYB561D2, CYB5B, CYBRD1, CYP1B1, CYP51A1, CYREN, CYSTM1, CYTH3, DAAM2, DAB2, DAG1, DAZAP2, DBF4B, DCAF12, DCAF17, DCAF7, DCBLD1, DCBLD2, DCLRE1B, DCP1A,
DCP2, DCTD, DCTN2, DCTN4, DCTN6, DCUN1D1, DCUN1D3, DCUN1D4, DDA1, DDAH1, DDHD1, DDIAS, DDIT4, DDX3X, DDX3Y, DDX47, DDX5, DECR2, DELE1, DENND2B, DENND3, DENND4A, DENND6A, DEPDC1B, DERPC,
DESI2, DGCR2, DGKE, DHCR24, DICER1, DIDO1, DIMT1, DIP2B, DIPK2A, DIXDC1, DKK1, DKK3, DLAT, DLG3, DLG5, DMD, DNAAF9, DNAJC10, DNAJC12, DNAJC15, DNAJC16, DNAJC21, DNAJC6, DNAJC7, DNMT3A,
DOCK4, DOLPP1, DOT1L, DPP10, DPP8, DPY19L1, DPY19L4, DPYSL2, DR1, DSCC1, DSE, DSG2, DST, DSTYK, DUS2, DUS4L-BCAP29, DUSP1, DUSP5, DUT, DVL1, DYNC1LI2, DYNC2LI1, DYRK1A, DYRK2, E2F3,
E2F7, EAPP, EBAG9, EBF2, ECE1, ECHDC1, ECT2, EDA, EDC3, EDEM3, EDIL3, EED, EEF2K, EFCAB14, EFEMP1, EFHD1, EFNB2, EFR3A, EGFR, EGLN1, EGR3, EHD2, EHF, EI24, EIF1,
EIF1AD, EIF1AY, EIF2S1, EIF2S3, EIF4E, EIF4G2, EIF4H, EIF5, EIF5B, ELAVL1, ELAVL2, ELF2, ELK3, ELL2, ELMOD1, ELOF1, EMC1, EMCN, EML1, EML4, EMP1, EMSY, ENPP2, ENTPD6, ENY2,
EPB41, EPB41L1, EPDR1, EPG5, EPHA5, EPM2AIP1, EPN2, EPS15, ERBIN, ERLEC1, ERLIN2, ERO1A, ERO1B, ETF1, ETNK1, ETS1, ETV1, ETV5, EVI5, EXOC1, EXOC5, EXOC8, EYA4, EZH2, F11R,
FAABTP, FABP5, FADD, FADS2, FAM107B, FAM117A, FAM120A, FAM135A, FAM13A, FAM13B, FAM168A, FAM171A1, FAM174A, FAM193B, FAM199X, FAM20B, FAM217B, FAM222A, FAM222B, FAM241A, FAM3C, FAM43A, FAM76B, FAM78A, FAM89B,
FAM8A1, FAR1, FAS, FASN, FASTKD5, FAT4, FAXC, FBL, FBN1, FBN2, FBXL19, FBXL3, FBXO10, FBXO11, FBXO28, FBXO30, FBXW11, FBXW2, FBXW7, FERMT2, FEZ2, FGA, FGD6, FGF2, FGFBP3,
FGFR3, FHIP2A, FHL1, FILIP1L, FJX1, FKBP14, FLRT2, FLRT3, FLVCR1, FMN2, FMNL2, FMNL3, FMR1, FN1, FNBP1, FNBP1L, FNBP4, FNDC3A, FNIP1, FOS, FOSB, FOSL2, FOXF1, FOXG1, FOXJ2,
FOXJ3, FOXO1, FOXP2, FOXP4, FOXQ1, FRMD4A, FRMD6, FRS2, FRY, FRYL, FST, FUBP3, FUT1, FXR1, FYTTD1, FZD4, FZD5, FZD6, G3BP2, GAB1, GABBR2, GABPA, GABRA1, GALNT1, GALNT2,
GALNT5, GALNT7, GAPVD1, GASK1B, GATA2, GATA6, GATD1, GBE1, GCC2, GCLC, GCLM, GDA, GDE1, GET1, GFOD1, GFPT2, GFRA1, GGA3, GIMAP1, GJA1, GK5, GLCCI1, GLI2, GLS, GMEB2,
GMFB, GNA13, GNAI3, GNAQ, GNB1, GNB4, GNE, GNG12, GNL3L, GNPDA2, GNPTAB, GOLGA4, GOLGA8A, GOLGA8B, GOLGB1, GOLM2, GOLT1B, GOPC, GPAM, GPATCH2, GPCPD1, GPD2, GPM6B, GPN2, GPR155,
GPR174, GPR176, GPR180, GPRASP1, GRID2, GRIN3A, GRK5, GRM5, GRPEL2, GSE1, GSK3B, GSPT1, GSR, GTF2A1, GTF2E1, GTF3C4, GTPBP1, GULP1, GXYLT1, H2AZ1, H2AZ2, H3-3B, HACD3, HAPLN1, HAPSTR1,
HAS2, HDGFL3, HDHD2, HDHD5, HDIP1, HEATR5A, HECTD2, HEG1, HELLS, HELZ, HEPACAM, HEY2, HGSNAT, HHEX, HHIP, HINT3, HIPK1, HIPK2, HIPK3, HIVEP1, HIVEP2, HLTF, HMG20A, HMGA2, HMGCR,
HMGN1, HMGN3, HMGN4, HNRNPA0, HNRNPA1, HNRNPA2B1, HNRNPA3, HNRNPAB, HNRNPF, HNRNPH2, HNRNPU, HNRNPUL1, HOXA10, HOXA9, HOXB8, HP1BP3, HPCAL1, HPS5, HS3ST3B1, HSD17B12, HSPA13, HSPA9, HSPE1-MOB4, HSPH1, HTRA3,
HVCN1, HYCC2, HYOU1, ICMT, ID4, IDH1, IDH2, IER2, IFFO2, IFIT1, IFT80, IGF2, IGF2R, IGFBP5, IGIP, IKBIP, IKZF2, IL1B, IL6R, ILF3, IMPA1, IMPACT, INA, INO80D, INPP5A,
INSIG2, IPMK, IPO11, IPO4, IPO5, IPO7, IPO8, IQGAP1, IQSEC1, IREB2, IRF2BP2, IRF4, IRS1, ISOC1, ITCH, ITGA2, ITGA3, ITGA6, ITGA8, ITGAV, ITGB1, ITGB8, ITPK1, ITPR1, ITPRID2,
ITPRIPL2, ITSN2, JADE1, JADE3, JAK2, JAZF1, JCAD, JDP2, JMJD1C, JMY, JUN, JUNB, KAT6A, KAT7, KATNBL1, KATNIP, KBTBD11-OT1, KBTBD2, KBTBD8, KCMF1, KCNAB1, KCNC4, KCNK1, KCTD12, KCTD2,
KCTD20, KDELR2, KDM3A, KDM3B, KDM5A, KDM5B, KDM6B, KDM7A, KHDRBS3, KIAA0319L, KIAA0408, KIAA1586, KIDINS220, KIF13A, KIF14, KIF1A, KIF1B, KIF2A, KIF2C, KIF3A, KIF3B, KIF5B, KIN, KITLG, KLC1,
KLF12, KLF2, KLF3, KLF5, KLF6, KLHL23, KLHL24, KLHL28, KLHL4, KLHL6, KMT2A, KMT2C, KMT2E, KMT5B, KPNA1, KPNA2, KPNA3, KPNA5, KPNA6, KPNB1, KRAS, KRR1, KRT80, KSR1, KTI12,
LAMC1, LANCL1, LANCL3, LARP1, LARP4, LARP4B, LATS1, LATS2, LBR, LCLAT1, LCOR, LCORL, LCP1, LDLR, LDLRAD4, LEMD2, LEPROTL1, LETMD1, LGALSL, LHFPL6, LIF, LIFR, LIMA1, LIMCH1, LIMK2,
LIN28B, LIN7C, LIPA, LIPT2, LMNB1, LMNB2, LMO4, LMTK2, LNPEP, LNPK, LONP2, LONRF2, LONRF3, LPAR1, LPCAT1, LPGAT1, LPIN2, LPP, LRATD2, LRBA, LRCH2, LRIG1, LRP12, LRRC8B, LRRFIP1,
LSAMP, LSM14A, LSM14B, LUC7L2, LUC7L3, LYPLA1, LYRM2, LYSET, LYSMD3, LZIC, LZTS3, MACF1, MACIR, MACROH2A1, MAD2L1, MAD2L2, MAFK, MAGEF1, MAGI1, MAGI2, MAML2, MAML3, MAN1A2, MAN2A1, MANF,
MAP1B, MAP1LC3B, MAP2K1, MAP3K1, MAP3K2, MAP3K4, MAP3K5, MAP4, MAP4K4, MAP7D1, MAPK1, MAPK6, MAPK8, MARCHF7, MARCKS, MARCKSL1, MARK1, MASP1, MAST3, MATCAP2, MAX, MBD6, MBNL1, MBNL2, MBNL3,
MBTD1, MBTPS2, MCF2L, MCL1, MDFIC, MDH2, MDM4, MECP2, MED12L, MED13, MED14, MED6, MEF2A, MEF2D, MEGF9, MEIS1, MEIS2, MELK, MESD, MEST, MET, METAP2, MEX3C, MFAP3, MFF,
MFSD6, MGAT4A, MGLL, MGRN1, MIA2, MIA3, MICOS10, MIDN, MIER1, MIER2, MIER3, MIGA1, MKLN1, MKNK2, MKRN1, MLEC, MLLT11, MMD, MME, MMGT1, MMRN1, MMS22L, MNT, MNX1, MOB1A,
MOB4, MON2, MORC3, MPDZ, MPHOSPH6, MPPE1, MPZL1, MRGBP, MRPL19, MRPL35, MRPL42, MRPS10, MRPS23, MRTFB, MS4A7, MSANTD4, MSI2, MSN, MTCL1, MTCL2, MTMR2, MTMR4, MTMR7, MTMR9, MTPN,
MTR, MTSS2, MTX3, MUC3A, MYBL1, MYCBP, MYCN, MYEF2, MYLIP, MYO10, MYO1E, MYO5A, MYO9A, MYT1L, NAA15, NAA25, NAA30, NAA50, NAB1, NABP1, NACC1, NACC2, NAP1L1, NAP1L3, NAPG,
NAV2, NBEAL1, NCAM2, NCBP1, NCEH1, NCKAP1, NCOA3, NCOA4, NCOA6, NCOA7, NCSTN, NDEL1, NDFIP1, NDRG4, NDUFA12, NDUFA2, NDUFA5, NDUFAF6, NDUFAF8, NDUFB5, NDUFV3, NECAB1, NECAP1, NECTIN1, NECTIN2,
NECTIN3, NEDD1, NEDD4, NEGR1, NEK4, NEK6, NEK7, NEMF, NET1, NETO1, NETO2, NEURL1B, NEURL4, NF1, NFAT5, NFATC2IP, NFE2L2, NFIA, NFIB, NFYB, NHLRC2, NHLRC3, NHSL3, NID2, NIN,
NIP7, NIPA1, NIPAL3, NIPSNAP3A, NKTR, NLK, NLN, NMI, NOAZFP, NOL3, NOL4, NOLC1, NONO, NOP2, NOTCH1, NOVA1, NPAT, NPDC1, NPEPPS, NPM1, NPNT, NPR3, NPTX1, NR1D2, NR2F2,
NR3C1, NR5A2, NR6A1, NRAS, NRCAM, NRP1, NRP2, NSA2, NSD1, NSMCE3, NT5DC3, NTRK2, NUDCD1, NUDT11, NUDT21, NUFIP2, NUMA1, NUMB, NUP205, NUP210, NUP54, NUP62, NUS1, NXF1, OAS2,
OAZ2, OBI1, OGA, OGT, ONECUT2, OPCML, OPN3, ORC4, OSBPL2, OSBPL9, OSTM1, OTUD3, OTUD4, OTUD6B, OXCT1, OXR1, P4HA1, PABIR2, PABPC1, PABPN1, PAFAH1B1, PAIP1, PAIP2, PALLD, PALM2AKAP2,
PALS1, PANK1, PANK3, PAPOLA, PAPOLG, PAQR3, PAQR4, PAQR5, PARP4, PARVA, PATL1, PBRM1, PBX3, PCDH10, PCDH18, PCDH19, PCDH7, PCDHGA1, PCDHGA10, PCDHGA11, PCDHGA12, PCDHGA2, PCDHGA3, PCDHGA4, PCDHGA5,
PCDHGA6, PCDHGA7, PCDHGA8, PCDHGA9, PCDHGB1, PCDHGB2, PCDHGB3, PCDHGB4, PCDHGB5, PCDHGB6, PCDHGB7, PCDHGC3, PCDHGC4, PCDHGC5, PCGF5, PCYOX1, PCYOX1L, PDAP1, PDCD4, PDCD6IP, PDCL, PDE3B, PDE4D, PDE7A, PDE7B,
PDK4, PDLIM5, PDP1, PDP2, PDPK1, PDRG1, PDS5B, PDZD8, PEA15, PEAK1, PEBP1, PEDS1-UBE2V1, PEG10, PELI1, PEX1, PEX5L, PFKFB2, PGAM1, PGAP1, PGAP2, PGGT1B, PGM2L1, PGRMC1, PGRMC2, PHACTR2,
PHACTR3, PHF12, PHF20L1, PHF23, PHF3, PHF6, PHLDA1, PHLPP2, PHTF2, PHYHIP, PI15, PI4K2B, PIANP, PICALM, PIEZO1, PIGK, PIGM, PIGT, PIK3C2B, PIK3CB, PIK3R1, PIKFYVE, PIM1, PIP4K2A, PIP4K2B,
PIP5K1C, PITPNB, PJA2, PKD2, PKIA, PKN2, PLAG1, PLAGL2, PLAT, PLCB1, PLEKHA1, PLEKHH1, PLIN2, PLPP3, PLPP6, PLPPR4, PLS1, PLXNA1, PLXNC1, PMAIP1, PMM2, PNISR, PNMA2, PNRC1, PODXL,
POLE3, POLQ, POLR2B, POLR2K, POMP, POU2F1, PPARA, PPARG, PPARGC1B, PPAT, PPFIA1, PPIF, PPIG, PPIL1, PPM1A, PPM1K, PPM1L, PPP1CB, PPP1CC, PPP1R12A, PPP1R12B, PPP1R2, PPP2CB, PPP2R1B, PPP2R2A,
PPP2R5A, PPP3CB, PPP3R1, PPP4R1, PPP6C, PPTC7, PRC1, PRDM2, PRELID3B, PREX2, PRICKLE1, PRKAA1, PRKAA2, PRKACB, PRKCB, PRKCE, PRKD3, PRKX, PRLR, PROK2, PROSER1, PROX1, PRP4K, PRPF38B, PRPF40A,
PRR11, PRRC1, PRRC2C, PRRX1, PSAT1, PSD3, PSEN1, PSIP1, PSKH1, PSMA3, PSMD1, PSMD10, PSMD12, PSMD3, PSMD5, PSPC1, PSPH, PTAR1, PTBP3, PTCD3, PTCH1, PTEN, PTGER4, PTGFRN, PTGS2,
PTP4A1, PTPN13, PTPN9, PTPRG, PTPRJ, PUM1, PUM2, PURA, PURB, PUS7L, PWWP2A, PYGO1, QKI, QSER1, RAB11FIP1, RAB14, RAB18, RAB1A, RAB22A, RAB28, RAB2A, RAB31, RAB39B, RAB3GAP1, RAB3GAP2,
RAB4A, RAB5A, RAB6A, RAB8B, RABEP1, RABGEF1, RABGGTB, RAC1, RAD1, RAD23B, RAD51C, RALBP1, RALGAPB, RAN, RANBP9, RAP1A, RAP1B, RAP1GAP2, RAP2A, RAP2B, RAP2C, RAPGEF2, RARB, RASA1, RASD1,
RASEF, RASSF3, RASSF8, RB1, RBBP5, RBBP6, RBBP7, RBM12B, RBM15B, RBM22, RBM23, RBM24, RBM25, RBM26, RBM27, RBM39, RBM7, RBM8A, RBPJ, RC3H1, RC3H2, RCAN1, RCAN2, RCBTB1, RCHY1,
RCN2, REEP3, REEP5, REL, RELL1, REPIN1, REPS2, REV1, REV3L, REXO4, RFK, RFX7, RGL1, RGMA, RGMB, RGS16, RGS2, RHOA, RHOBTB1, RHOBTB3, RHOT1, RIF1, RIGI, RIMKLB, RIN2,
RLF, RLIM, RMND5A, RND3, RNF11, RNF111, RNF114, RNF125, RNF13, RNF139, RNF141, RNF144A, RNF152, RNF19A, RNF20, RNF213, RNF216, RNF217, RNF38, RNF41, RNF44, RNF8, RNMT, RNPC3, RO60,
ROBO4, ROCK1, ROCK2, RORA, RPE, RPL15, RPL37, RPL7L1, RPS6KB1, RRAGB, RRBP1, RREB1, RRM2B, RSRC1, RTF2, RTN4, RUFY3, RUNX1, RUNX1T1, RYBP, S1PR1, SACM1L, SALL1, SAMD12, SAMSN1,
SAP18, SAP30, SASH1, SASS6, SAV1, SCAMP1, SCARB2, SCCPDH, SCD5, SCG2, SCN9A, SCOC, SDC4, SDE2, SEC13, SEC24A, SEC61A1, SEC62, SECISBP2L, SEL1L, SELENOI, SELENOT, SEMA3C, SEMA4B, SEMA6A,
SENP1, SEPTIN10, SEPTIN11, SEPTIN2, SEPTIN7, SERBP1, SERP1, SERTAD2, SESN3, SETD2, SETD3, SETD5, SETD7, SFPQ, SFRP1, SFXN1, SFXN4, SGCB, SGK1, SGMS2, SGPL1, SGPP1, SH2B3, SH3GLB1, SH3PXD2A,
SH3PXD2B, SH3RF1, SHANK2, SHH, SHISA5, SHLD3, SHTN1, SIAH2, SIK2, SIK3, SIKE1, SIN3A, SIX4, SKAP2, SKIDA1, SKIL, SLC11A2, SLC12A2, SLC12A6, SLC18B1, SLC19A2, SLC1A1, SLC20A2, SLC23A2, SLC25A24,
SLC25A27, SLC25A3, SLC25A36, SLC29A2, SLC30A1, SLC30A7, SLC30A9, SLC35A3, SLC35A5, SLC35B4, SLC35E3, SLC35F1, SLC35F2, SLC35F5, SLC36A1, SLC38A1, SLC38A2, SLC38A9, SLC39A10, SLC39A6, SLC46A3, SLC4A4, SLC5A3, SLC60A2, SLC6A17,
SLC6A6, SLC71A2, SLC7A11, SLC7A2, SLC7A6, SLC9A2, SLC9A3, SLF1, SLF2, SLITRK4, SLITRK5, SLK, SLMAP, SLTM, SMAD1, SMAD2, SMAD3, SMAD4, SMAD5, SMAD9, SMARCA1, SMARCA2, SMARCA4, SMARCA5, SMARCC1,
SMARCD1, SMC2, SMCHD1, SMG8, SMIM12, SMIM15, SMIM8, SMURF1, SNAP47, SNAP91, SNAPC1, SNCA, SNN, SNRNP27, SNRNP48, SNRPN, SNTB2, SNUPN, SNX1, SNX16, SNX27, SOAT1, SOBP, SOCS5, SOCS6,
SOD2, SON, SORBS2, SORL1, SOWAHA, SOX11, SOX2, SOX6, SP4, SPAG7, SPARC, SPATA2, SPATS2L, SPIN1, SPIRE1, SPOP, SPOPL, SPPL3, SPRED1, SPRING1, SPRTN, SPRY4, SPTSSA, SPTY2D1, SRD5A1,
SREK1, SRGAP1, SRGAP2, SRP19, SRP9, SRPK1, SRPRB, SRRM1, SRRM2, SRSF10, SRSF9, SS18, SSBP2, SSH2, SSR1, SSR3, SSX2IP, ST18, ST3GAL6, ST6GALNAC3, ST7, ST8SIA3, STAG2, STAMBP, STARD13,
STARD4, STARD7, STARD8, STAT1, STAU1, STC1, STC2, STEAP2, STIM2, STIMATE, STK17B, STK25, STK38L, STK39, STK4, STMN1, STMN3, STOM, STOX2, STRAP, STRIP2, STRN, STRN3, STX16, STX2,
STX6, STXBP5, STYK1, STYX, SUB1, SUCLA2, SUCLG2, SUDS3, SULF1, SUMF1, SUMO1, SUMO3, SUPT7L, SURF4, SYAP1, SYDE1, SYNCRIP, SYNGR1, SYNJ1, SYPL1, SYT11, SYT4, TAB2, TAB3, TADA2B,
TAF1, TAF9B, TANC1, TANK, TAOK1, TARDBP, TATDN3, TBC1D12, TBC1D23, TBC1D9, TBC1D9B, TBK1, TBL1XR1, TBX1, TCF4, TCFL5, TCIM, TCP11L1, TDG, TEAD1, TEK, TENM3, TENT4B, TENT5A, TERF2,
TES, TET1, TET2, TET3, TEX2, TFAM, TFAP4, TFB2M, TFRC, TGDS, TGFA, TGFBR2, TGIF1, TGIF2, TGOLN2, THAP1, THAP5, THBS1, THBS2, THRA, THRB, THUMPD3, TIA1, TIGAR, TIMM10B,
TIMP3, TIRAP, TJP1, TJP2, TK2, TLE1, TLK2, TLL1, TLNRD1, TLR4, TM2D2, TM9SF3, TMBIM1, TMBIM6, TMCC1, TMED5, TMED8, TMEM106B, TMEM109, TMEM123, TMEM126B, TMEM161B, TMEM165, TMEM167A, TMEM170B,
TMEM181, TMEM185B, TMEM203, TMEM248, TMEM33, TMEM38B, TMEM41B, TMEM47, TMEM59, TMEM65, TMEM68, TMEM87B, TMEM97, TMEM9B, TMF1, TMOD2, TMPO, TMTC2, TMTC3, TMTC4, TMX3, TMX4, TNFAIP1, TNFAIP3, TNFRSF10D,
TNFSF11, TNKS, TNKS2, TNPO1, TNPO2, TNRC18, TNRC6A, TNRC6B, TNS1, TNS3, TOLLIP, TOMM20, TOP1, TOP2A, TOP2B, TOR2A, TOX4, TP53INP1, TP53INP2, TPBG, TPD52, TPI1, TPP1, TRA2A, TRAF3,
TRAK2, TRAPPC13, TRAPPC6B, TRAPPC8, TRIB1, TRIM2, TRIM23, TRIM24, TRIM25, TRIM33, TRIM37, TRIM4, TRIM44, TRIM65, TRIM71, TRIO, TRIQK, TRPM7, TRUB1, TSC22D2, TSC22D3, TSLIG2, TSLIG3A, TSN, TSPAN12,
TSPAN13, TSPAN3, TSPAN6, TSPYL1, TTC3, TTC33, TTL, TTYH3, TUBB2B, TUG1, TULP4, TUSC2, TWSG1, TXNDC12, TXNDC5, TXNIP, TYW2, U2SURP, UBAC2, UBAP2, UBAP2L, UBE2A, UBE2B, UBE2D1, UBE2D2,
UBE2D3, UBE2E1, UBE2F, UBE2G1, UBE2N, UBE2V1, UBE2W, UBE2Z, UBE3A, UBE3C, UBE4A, UBFD1, UBN2, UBP1, UBR1, UBR3, UCK2, UFM1, UGP2, UHMK1, UHRF1, UNC119B, UNG, UNKL, UQCRC2,
URI1, USF3, USP14, USP2, USP22, USP24, USP25, USP3, USP31, USP32, USP34, USP36, USP37, USP38, USP42, USP47, USP53, USP6, USP7, VAMP3, VANGL1, VAPA, VAV2, VEGFA, VEGFC,
VEZF1, VEZT, VGLL4, VHL, VKORC1L1, VLDLR, VOPP1, VPS13C, VPS33A, VPS35, VPS36, VPS4B, VWA8, WAPL, WASHC4, WDCP, WDFY2, WDFY3, WDR35, WDR37, WDR45B, WDR72, WDTC1, WEE1, WLS,
WNK1, WNT5A, WNT5B, WSB1, WSB2, WT1, WTAP, WWC1, WWC3, WWTR1, XBP1, XIAP, XPO7, XPR1, XYLT1, YAP1, YBX3, YIPF5, YLPM1, YOD1, YTHDF3, YWHAE, YWHAG, YWHAQ, YWHAZ,
ZBED11, ZBED4, ZBED6, ZBTB1, ZBTB18, ZBTB20, ZBTB21, ZBTB33, ZBTB34, ZBTB37, ZBTB38, ZBTB39, ZBTB41, ZBTB44, ZBTB5, ZBTB6, ZBTB7A, ZC2HC1A, ZC3H11A, ZC3H12C, ZC3H14, ZC3H4, ZC3H6, ZC3H7A, ZCCHC10,
ZCCHC17, ZCCHC2, ZDHHC17, ZDHHC2, ZDHHC21, ZEB1, ZEB2, ZFHX3, ZFHX4, ZFP36L2, ZFP82, ZFP91, ZFR, ZFX, ZHX1, ZIC5, ZKSCAN1, ZMAT3, ZMYM1, ZMYM2, ZMYND11, ZNF100, ZNF106, ZNF141, ZNF146,
ZNF148, ZNF184, ZNF207, ZNF217, ZNF24, ZNF25, ZNF260, ZNF292, ZNF318, ZNF350, ZNF362, ZNF367, ZNF382, ZNF385B, ZNF397, ZNF430, ZNF431, ZNF440, ZNF445, ZNF451, ZNF460, ZNF462, ZNF507, ZNF518A, ZNF521,
ZNF529, ZNF532, ZNF574, ZNF587, ZNF597, ZNF614, ZNF618, ZNF623, ZNF638, ZNF654, ZNF664, ZNF675, ZNF678, ZNF680, ZNF704, ZNF710, ZNF711, ZNF714, ZNF746, ZNF770, ZNF772, ZNF792, ZNF800, ZNF804A, ZNF805,
ZNF81, ZNF827, ZNF91, ZNHIT6, ZNRD2, ZNRF2, ZNRF3, ZRANB2, ZSCAN18, ZSWIM6, ZZZ3
